Organism: Mus musculus
Source: singleCellBase
Tissue: Knee

Markers, PMID 31522976 (2):
- Gdf5 (growth differentiation factor 5)
- Wnt9a (WNT family member 9A)

Cell type: Interzones, Knee
Papers: Lgr5 and Col22a1 Mark Progenitor Cells in the Lineage toward Juvenile Articular Chondrocytes
